Organism: Mus musculus
Source: MSigDB 2026.2.Mm, GO biological process

Members (40):
- Ace (angiotensin I converting enzyme)
- Ang (angiogenin, ribonuclease, RNase A family, 5)
- Ang2 (angiogenin, ribonuclease A family, member 2)
- Ang4 (angiogenin, ribonuclease A family, member 4)
- Ang5 (angiogenin, ribonuclease A family, member 5)
- Ang6 (angiogenin, ribonuclease A family, member 6)
- Arih2 (ariadne RBR E3 ubiquitin protein ligase 2)
- Atxn1l (ataxin 1-like)
- Babam1 (BRISC and BRCA1 A complex member 1)
- Cd34 (CD34 antigen)
- Ctc1 (CTS telomere maintenance complex component 1)
- Cxcl1 (C-X-C motif chemokine ligand 1)
- Dab2 (disabled 2, mitogen-responsive phosphoprotein)
- Eif2ak2 (eukaryotic translation initiation factor 2-alpha kinase 2)
- Etv6 (ets variant 6)
- Fubp1 (far upstream element (FUSE) binding protein 1)
- Gba1 (glucosylceramidase beta 1)
- Irgm1 (immunity-related GTPase family M member 1)
- Kat7 (K(lysine) acetyltransferase 7)
- Kitl (kit ligand)
- Mecom (MDS1 and EVI1 complex locus)
- Mir143 (microRNA 143)
- Mir145a (microRNA 145a)
- Mir145b (microRNA 145b)
- N4bp2l2 (NEDD4 binding protein 2-like 2)
- Nkap (NFKB activating protein)
- Pdcd2 (programmed cell death 2)
- Pim1 (Pim1, proto-oncogene, serine/threonine kinase)
- Prg4 (proteoglycan 4 (megakaryocyte stimulating factor, articular superficial zone protein))
- Sart3 (squamous cell carcinoma antigen recognized by T cells 3)
- Sfrp2 (secreted frizzled-related protein 2)
- Shb (src homology 2 domain-containing transforming protein B)
- Thpo (thrombopoietin)
- Tsc22d1 (TSC22 domain family, member 1)
- Wnt1 (WNT family member 1)
- Wnt10b (WNT family member 10B)
- Wnt2b (wingless-type MMTV integration siteWNT)
- Wnt5a (WNT family member 5A)
- Yjefn3 (YjeF N-terminal domain containing 3)
- Ythdf2 (YTH N6-methyladenosine RNA binding protein 2)

Gene set: GOBP_HEMATOPOIETIC_STEM_CELL_PROLIFERATION
hematopoietic stem cell proliferation
Exact source: GO:0071425
